motor neuritis
Homo sapiens, Harmonizome dataset DISEASES Text-mining Gene-Disease Association Evidence Scores

Set type: disease
Association: gene-disease associations from automated text-mining of biomedical literature
Measurement: association by text-mining

Genes (65):
- HSPB8 (heat shock protein family B (small) member 8)
- BSCL2 (BSCL2 lipid droplet biogenesis associated, seipin)
- HSPB1 (heat shock protein family B (small) member 1)
- DNAJB2 (DnaJ heat shock protein family (Hsp40) member B2)
- AGPAT2 (1-acylglycerol-3-phosphate O-acyltransferase 2)
- REEP1 (receptor accessory protein 1)
- GARS1 (glycyl-tRNA synthetase 1)
- REEP2 (receptor accessory protein 2)
- SNX25 (sorting nexin 25)
- TUBBP5 (tubulin beta pseudogene 5)
- TUBBP1 (tubulin beta pseudogene 1)
- GZMH (granzyme H)
- IGHMBP2 (immunoglobulin mu DNA binding protein 2)
- EBF2 (EBF transcription factor 2)
- DDX23 (DEAD-box helicase 23)
- MFN2 (mitofusin 2)
- SETX (senataxin)
- DCTN1 (dynactin subunit 1)
- TRPV4 (transient receptor potential cation channel subfamily V member 4)
- SRI (sorcin)
- ATL1 (atlastin GTPase 1)
- DDX20 (DEAD-box helicase 20)
- MT-ATP8 (mitochondrially encoded ATP synthase 8)
- DDX47 (DEAD-box helicase 47)
- SPTLC1 (serine palmitoyltransferase long chain base subunit 1)
- ATP7A (ATPase copper transporting alpha)
- PMP22 (peripheral myelin protein 22)
- TST (thiosulfate sulfurtransferase)
- HINT1 (histidine triad nucleotide binding protein 1)
- AARS1 (alanyl-tRNA synthetase 1)
- LITAF (lipopolysaccharide induced TNF factor)
- GJB1 (gap junction protein beta 1)
- CACNB3 (calcium voltage-gated channel auxiliary subunit beta 3)
- MPZ (myelin protein zero)
- VAPA (VAMP associated protein A)
- MLXIP (MLX interacting protein)
- TTPA (alpha tocopherol transfer protein)
- UBA52 (ubiquitin A-52 residue ribosomal protein fusion product 1)
- CUX2 (cut like homeobox 2)
- HSPA5 (heat shock protein family A (Hsp70) member 5)
- CANX (calnexin)
- CRYAA (crystallin alpha A)
- HDAC6 (histone deacetylase 6)
- SRSF9 (serine and arginine rich splicing factor 9)
- TUBA1C (tubulin alpha 1c)
- TUBA1B (tubulin alpha 1b)
- SLC5A7 (solute carrier family 5 member 7)
- ALLC (allantoicase)
- HMBS (hydroxymethylbilane synthase)
- HMX2 (H6 family homeobox 2)
- PLA2G1B (phospholipase A2 group IB)
- XBP1 (X-box binding protein 1)
- RPLP0 (ribosomal protein lateral stalk subunit P0)
- CRYAB (crystallin alpha B)
- MSI1 (musashi RNA binding protein 1)
- TARDBP (TAR DNA binding protein)
- EZR (ezrin)
- SMN1 (survival of motor neuron 1, telomeric)
- DYNLL1 (dynein light chain LC8-type 1)
- CDK5 (cyclin dependent kinase 5)
- AAAS (aladin WD repeat nucleoporin)
- SMN2 (survival of motor neuron 2, centromeric)
- CBS (cystathionine beta-synthase)
- HCAR2 (hydroxycarboxylic acid receptor 2)
- CLIP1 (CAP-Gly domain containing linker protein 1)
